Organism: Homo sapiens
Source: Harmonizome dataset Reactome Pathways
Set type: pathway
Association: protein-pathway associations from curated pathways
Measurement: association by literature curation

Genes (50):
- NUP93 (nucleoporin 93)
- NUP107 (nucleoporin 107)
- NUP153 (nucleoporin 153)
- U2AF2 (U2 small nuclear RNA auxiliary factor 2)
- NUP98 (nucleoporin 98 and 96 precursor)
- NUP54 (nucleoporin 54)
- NUP37 (nucleoporin 37)
- NUP43 (nucleoporin 43)
- NUP62 (nucleoporin 62)
- RBM8A (RNA binding motif protein 8A)
- DHX38 (DEAH-box helicase 38)
- NUP188 (nucleoporin 188)
- NUP50 (nucleoporin 50)
- RANBP2 (RAN binding protein 2)
- EIF4E (eukaryotic translation initiation factor 4E)
- U2AF1 (U2 small nuclear RNA auxiliary factor 1)
- SRSF4 (serine and arginine rich splicing factor 4)
- RAE1 (ribonucleic acid export 1)
- SRSF11 (serine and arginine rich splicing factor 11)
- NCBP2 (nuclear cap binding protein subunit 2)
- NUP205 (nucleoporin 205)
- NUP133 (nucleoporin 133)
- NCBP1 (nuclear cap binding protein subunit 1)
- NUP160 (nucleoporin 160)
- NUP88 (nucleoporin 88)
- NUP155 (nucleoporin 155)
- TPR (translocated promoter region, nuclear basket protein)
- AAAS (aladin WD repeat nucleoporin)
- NUP214 (nucleoporin 214)
- NUP210 (nucleoporin 210)
- SRSF6 (serine and arginine rich splicing factor 6)
- MAGOH (mago homolog, exon junction complex subunit)
- SRRM1 (serine and arginine repetitive matrix 1)
- NUP85 (nucleoporin 85)
- SRSF7 (serine and arginine rich splicing factor 7)
- NUP35 (nucleoporin 35)
- NUP58 (nucleoporin 58)
- SRSF2 (serine and arginine rich splicing factor 2)
- NXF1 (nuclear RNA export factor 1)
- RNPS1 (RNA binding protein with serine rich domain 1)
- UPF3B (UPF3B regulator of nonsense mediated mRNA decay)
- SEH1L (SEH1 like nucleoporin)
- ALYREF (Aly/REF export factor)
- POM121 (POM121 transmembrane nucleoporin)
- SRSF1 (serine and arginine rich splicing factor 1)
- SRSF3 (serine and arginine rich splicing factor 3)
- CDC40 (cell division cycle 40)
- SRSF9 (serine and arginine rich splicing factor 9)
- NUP42 (nucleoporin 42)
- SRSF5 (serine and arginine rich splicing factor 5)

Set: Transport of Mature mRNA derived from an Intron-Containing Transcript
Link: http://www.reactome.org/PathwayBrowser/#/R-HSA-159236
